negative regulation of smooth muscle contraction
Macaca mulatta, Gene Ontology annotations

Any process that stops, prevents, or reduces the frequency, rate or extent of smooth muscle contraction.

Identifier: GO:0045986
Synonyms: down regulation of smooth muscle contraction; down-regulation of smooth muscle contraction; downregulation of smooth muscle contraction
Parent terms: is a regulation of smooth muscle contraction; is a negative regulation of muscle contraction
Regulates: negatively regulates smooth muscle contraction
Child terms with annotated genes: relaxation of vascular associated smooth muscle (4); negative regulation of vascular associated smooth muscle contraction (2)
Aspect: biological process
Evidence codes: IEA electronic annotation; ISS sequence or structural similarity

Genes annotated directly (1):
- ADRB3 (adrenoceptor beta 3): involved in, IEA; ISS

Further genes annotated to more specific terms (6):
- DOCK5 (dedicator of cytokinesis 5)
- INS (insulin)
- DOCK4 (dedicator of cytokinesis 4)
- SOD1 (superoxide dismutase 1)
- RGS2 (regulator of G protein signaling 2)
- PRKG1 (protein kinase cGMP-dependent 1)
